RNA polymerase II, core complex
Drosophila melanogaster, Gene Ontology annotations

RNA polymerase II, one of three nuclear DNA-directed RNA polymerases found in all eukaryotes, is a multisubunit complex; typically it produces mRNAs, snoRNAs, and some of the snRNAs. Two large subunits comprise the most conserved portion including the catalytic site and share similarity with other eukaryotic and bacterial multisubunit RNA polymerases. The largest subunit of RNA polymerase II contains an essential carboxyl-terminal domain (CTD) composed of a variable number of heptapeptide repeats (YSPTSPS). The remainder of the complex is composed of smaller subunits (generally ten or more), some of which are also found in RNA polymerases I and III. Although the core is competent to mediate ribonucleic acid synthesis, it requires additional factors to select the appropriate template.

Identifier: GO:0005665
Synonyms: DNA-directed RNA polymerase II, core complex
Parent terms: is a nuclear DNA-directed RNA polymerase complex; part of RNA polymerase II, holoenzyme
Aspect: cellular component
Evidence codes: IBA biological aspect of ancestor; IDA direct assay; IEA electronic annotation; IPI physical interaction; ISS sequence or structural similarity; NAS non-traceable author statement

Genes annotated directly (13):
- Polr2K (RNA polymerase II, I and III subunit K): part of, NAS PMID:33274328; ISS; IBA
- Polr2L (RNA polymerase II, I and III subunit L): part of, NAS PMID:33274328; IBA; IEA; ISS PMID:10908585
- Polr2M (RNA polymerase II subunit M): part of, IPI with Polr2C PMID:30190596; NAS PMID:33274328; IBA
- Polr2I (RNA polymerase II subunit I): part of, IDA PMID:12021283; NAS PMID:33274328; IDA PMID:8243669; IBA; 2 more
- Polr2J (RNA polymerase II subunit J): part of, NAS PMID:33274328; IEA; IBA; ISS PMID:10908585
- Polr2A (RNA polymerase II subunit A): part of, IDA PMID:12021283; NAS PMID:33274328; IDA PMID:6417125; IBA; 1 more
- Polr2F (RNA polymerase II, I and III subunit F): part of, NAS PMID:33274328; IDA PMID:8325487; IEA; IBA; 1 more
- Polr2C (RNA polymerase II subunit C): part of, IDA PMID:18158896; NAS PMID:33274328; IBA; ISS PMID:10908585
- Polr2E (RNA polymerase II, I and III subunit E): part of, NAS PMID:33274328; IBA; IEA; ISS PMID:10908585
- Polr2D (RNA polymerase II subunit D): part of, IDA PMID:12482983; NAS PMID:33274328; ISS; IBA; 2 more
- Polr2G (RNA polymerase II subunit G): part of, IPI with Polr2D PMID:12482983; NAS PMID:33274328; IBA; ISS PMID:10908585
- Polr2H (RNA polymerase II, I and III subunit H): part of, NAS PMID:33274328; IBA; ISS PMID:10908585
- Polr2B (RNA polymerase II subunit B): part of, NAS PMID:3116266; NAS PMID:33274328; IDA PMID:6417125; IDA PMID:8325487; 3 more
